Autoimmune Lymphoproliferative Syndrome
Homo sapiens, Enrichr library DisGeNET

Set type: genes associated with a disease
Resource: https://www.disgenet.org

Genes (30):
B3GAT1 BCL2 BCL2L11 CASP10 CASP8 CASP9 CD48 CTLA4 FADD FAS FASLG FOXP3 IFNG IL10 KRAS KRT20 LSM2 MIR146A MS4A1 NRAS PRF1 PRKCD RN7SL263P SLC6A3 SPP1
STAT3 TIMP1 TNFAIP3 TRBV20OR9-2 UNC13D
